Organism: Homo sapiens
Source: Harmonizome dataset GO Molecular Function Annotations 2025
Set type: molecular function
Association: gene-molecular function associations from curated gene annotations
Measurement: association by literature curation

Genes (10):
- SMAD7 (SMAD family member 7)
- SMURF1 (SMAD specific E3 ubiquitin protein ligase 1)
- SMAD6 (SMAD family member 6)
- CRIPTO3 (cripto, EGF-CFC family member 3)
- MAGI2 (membrane associated guanylate kinase, WW and PDZ domain containing 2)
- CFC1 (cryptic, EGF-CFC family member 1)
- FKBP1A (FKBP prolyl isomerase 1A)
- INHBA (inhibin subunit beta A)
- CFC1B (cryptic, EGF-CFC family member 1B)
- NODAL (nodal growth differentiation factor)

Gene set: activin receptor binding
Interacting selectively and non-covalently with an activin receptor. (Gene Ontology, GO_0070697)
Link: http://amigo.geneontology.org/amigo/term/GO:0070697
